# Dyrk1a

Organism: Rattus norvegicus
Source: miEAA, miRTarBase mature

microRNAs (1):
rno-miR-187-3p
